H6PD (Homo sapiens): relations recorded in curated interaction databases

H6PD interacts with ANTXR1 (IntAct/BioGRID) [PMID 26186194, 28514442, 33961781]; C1QTNF7 (BioGRID) [PMID 33961781]; CCL3 (BioGRID) [PMID 33961781]; CCL3L1 (BioGRID) [PMID 33961781]; CCL3L3 (BioGRID) [PMID 33961781]; CSH1 (BioGRID) [PMID 33961781]; CSH2 (BioGRID) [PMID 33961781]; DNAJB9 (BioGRID) [PMID 33961781]; FBXO2 (BioGRID) [PMID 33961781]; FBXO6 (IntAct/BioGRID) [PMID 22268729, 26186194, 28514442, 32409323, 33961781]; GGH (BioGRID) [PMID 33961781]; HNF4A (BIND) [PMID 14988562]; HNRNPL (BioGRID) [PMID 28611215]; HSPA5 (BioGRID) [PMID 33961781]; MAX (BIND) [PMID 12808131]; MYC (BIND) [PMID 12808131]; PDGFRA (BioGRID) [PMID 33961781]; PRG2 (BioGRID) [PMID 33961781]; PRKN (BioGRID) [PMID 35509820]; PTDSS1 (BioGRID) [PMID 33961781]; PTGDS (BioGRID) [PMID 33961781]; SARAF (BioGRID) [PMID 33961781]; SCGB2A2 (BioGRID) [PMID 33961781]; SDF2L1 (BioGRID) [PMID 33961781]; SKP1 (BioGRID) [PMID 33961781].
H6PD interacts with ST6GALNAC6 (BioGRID) [PMID 33961781]; TAFAZZIN (IntAct/BioGRID) [PMID 26186194, 28514442, 33961781]; TGOLN2 (BioGRID) [PMID 35696571]; TRIM67 (BioGRID) [PMID 36215168]; VIRMA (BioGRID) [PMID 29507755].